Organism: Homo sapiens
Source: DSigDB
Evidence: text mining of abstracts

Genes named with it (5):
- TRAPPC9 (trafficking protein particle complex subunit 9): PMID 20870161, 20660373, 24466178, 24466178, 24096015, 22038158
- ACHE (acetylcholinesterase (Yt blood group)): PMID 22871134, 23455206, 23625417, 24811811, 21464125, 22960624
- SLC52A2 (solute carrier family 52 member 2): PMID 20074949, 20937561, 21316234, 23039850, 23581745, 22943413
- AATF (apoptosis antagonizing transcription factor): PMID 22871134, 23455206, 24811811, 21464125, 21464125
- CDT1 (chromatin licensing and DNA replication factor 1): PMID 24769346, 21075975, 21075975, 21715129, 21715129

Compound: acetamide
